Malformations of Cortical Development
Homo sapiens, Harmonizome dataset CTD Gene-Disease Associations

Link: http://ctdbase.org/detail.go?type=disease&acc=MESH:D054220
Set type: disease
Association: gene-disease associations by manual literature curation
Measurement: association by literature curation

Genes (12):
MTOR, SLC1A1, KIF5C, TUBB2B, PIK3CA, NDST1, AKT3, DYNC1H1, KIF2A, TUBG1, KIFBP, DHRS3
